# Human enterovirus 94 2C

Organism: Homo sapiens
Source: Enrichr library Virus-Host PPI P-HIPSTer 2020
Set type: human proteins that interact, or are predicted to interact, with a virus or viral protein
Resource: http://phipster.org/

Genes (32):
- AHCY (adenosylhomocysteinase)
- TK1 (thymidine kinase 1)
- FN1 (fibronectin 1)
- STAT1 (signal transducer and activator of transcription 1)
- PAICS (phosphoribosylaminoimidazole carboxylase and phosphoribosylaminoimidazolesuccinocarboxamide synthase)
- BRCA1 (BRCA1 DNA repair associated)
- PSMC4 (proteasome 26S subunit, ATPase 4)
- YWHAE (tyrosine 3-monooxygenase/tryptophan 5-monooxygenase activation protein epsilon)
- SRC (SRC proto-oncogene, non-receptor tyrosine kinase)
- ATP6V1B2 (ATPase H+ transporting V1 subunit B2)
- YWHAB (tyrosine 3-monooxygenase/tryptophan 5-monooxygenase activation protein beta)
- YWHAG (tyrosine 3-monooxygenase/tryptophan 5-monooxygenase activation protein gamma)
- RAD23B (RAD23 nucleotide excision repair protein B)
- ATP5F1A (ATP synthase F1 subunit alpha)
- YME1L1 (YME1 like 1 ATPase)
- TAP2 (transporter 2, ATP binding cassette subfamily B member)
- PEX1 (peroxisomal biogenesis factor 1)
- SFN (stratifin)
- TERF1 (telomeric repeat binding factor 1)
- UBC (ubiquitin C)
- ATM (ATM serine/threonine kinase)
- PSMC1 (proteasome 26S subunit, ATPase 1)
- TERF2 (telomeric repeat binding factor 2)
- YWHAQ (tyrosine 3-monooxygenase/tryptophan 5-monooxygenase activation protein theta)
- GRB2 (growth factor receptor bound protein 2)
- STAT3 (signal transducer and activator of transcription 3)
- PSMC6 (proteasome 26S subunit, ATPase 6)
- ARRB2 (arrestin beta 2)
- YWHAH (tyrosine 3-monooxygenase/tryptophan 5-monooxygenase activation protein eta)
- YWHAZ (tyrosine 3-monooxygenase/tryptophan 5-monooxygenase activation protein zeta)
- UBD (ubiquitin like modifier D)
- VCP (valosin containing protein)
